CUL1
Homo sapiens, miEAA, miRTarBase mature

microRNAs (4):
- hsa-miR-100-5p
- hsa-miR-27b-3p
- hsa-let-7b-5p
- hsa-miR-27a-3p
